Organism: Aspergillus nidulans FGSC A4
Source: Gene Ontology annotations
Aspect: molecular function
Evidence codes: IBA biological aspect of ancestor

Genes annotated directly (3):
- ANIA_03681 (Fe2+/Mn2+ transporter): enables, IBA
- ANIA_04990 (VIT1/CCC1 transporter family protein): enables, IBA
- mrsA (putative mitochondrial carrier protein): enables, IBA

GO term: ferrous iron transmembrane transporter activity
Enables the transfer of ferrous iron (Fe(II) or Fe2+) ions from one side of a membrane to the other.
Identifier: GO:0015093
Parent terms: is a iron ion transmembrane transporter activity
